# protein lysine deacetylase activity

Organism: Arabidopsis thaliana
Source: Gene Ontology annotations
Aspect: molecular function
Evidence codes: IDA direct assay

Catalysis of the reaction: Removal of an acetyl group from a lysine residue in a protein.

Genes annotated directly (1):
- HDA14 (histone deacetylase 14): enables, IDA PMID:29061669

Further genes annotated to more specific terms (16):
hda17 SRT1 HDA3 hda10 SRT2 HDA05 HDA6 HDA08 HD1 HD2B HDA15 AT5G08450 HDA7 HDA2 HDA9 HDA18

Identifier: GO:0033558
Synonyms: protein deacetylase activity
Parent terms: is a deacetylase activity; is a catalytic activity, acting on a protein
Child terms with annotated genes: histone deacetylase activity (17); tubulin deacetylase activity (1)
